Disease: Uterine Carcinosarcoma
Species: Homo sapiens
Database: DisGeNET, all sources
UMLS: C0280630
Class: Neoplastic Process

Score 0.1 to 0.3 (12):
- ERBB2 (erb-b2 receptor tyrosine kinase 2)
- PIK3CA (phosphatidylinositol-4,5-bisphosphate 3-kinase catalytic subunit alpha)
- TP53 (tumor protein p53)
- POLE (DNA polymerase epsilon, catalytic subunit)
- FBXW7 (F-box and WD repeat domain containing 7)
- ERBB3 (erb-b2 receptor tyrosine kinase 3)
- FGFR2 (fibroblast growth factor receptor 2)
- HRAS (HRas proto-oncogene, GTPase)
- PIK3R1 (phosphoinositide-3-kinase regulatory subunit 1)
- PPP2R1A (protein phosphatase 2 scaffold subunit Aalpha)
- PTEN (phosphatase and tensin homolog)
- U2AF1 (U2 small nuclear RNA auxiliary factor 1)

Score below 0.1, mostly text-mined (29):
- PPP1R2C (PPP1R2 family member C)
- CTNNB1 (catenin beta 1)
- AKT1 (AKT serine/threonine kinase 1)
- ALK (ALK receptor tyrosine kinase)
- BIRC5 (baculoviral IAP repeat containing 5)
- EGFR (epidermal growth factor receptor)
- ESR1 (estrogen receptor 1)
- FLOT2 (flotillin 2)
- IGF2 (insulin like growth factor 2)
- L1CAM (L1 cell adhesion molecule)
- SMAD2 (SMAD family member 2)
- SNAI2 (snail family transcriptional repressor 2)
- FSCN1 (fascin actin-bundling protein 1)
- SOX4 (SRY-box transcription factor 4)
- SOX9 (SRY-box transcription factor 9)
- STAT3 (signal transducer and activator of transcription 3)
- AURKA (aurora kinase A)
- TGFB1 (transforming growth factor beta 1)
- TWIST1 (twist family bHLH transcription factor 1)
- UBB (ubiquitin B)
- XRCC2 (X-ray repair cross complementing 2)
- ARID1A (AT-rich interaction domain 1A)
- AURKB (aurora kinase B)
- NES (nestin)
- DICER1 (dicer 1, ribonuclease III)
- SMUG1 (single-strand-selective monofunctional uracil-DNA glycosylase 1)
- IGHV1-12 (immunoglobulin heavy variable 1-12 (pseudogene))
- RACGAP1 (Rac GTPase activating protein 1)
- IGF2-AS (IGF2 antisense RNA)
